Gene set: slit
Species: Homo sapiens
Database: Harmonizome dataset GeneRIF Biological Term Annotations
Set type: biological term
Association: gene-biological term associations from literature-supported statements describing functions of genes
Measurement: association by literature curation

Genes (22):
MYO1C, KIT, SLIT2, ROBO4, TRPC6, ROBO1, GREM1, SLITRK1, LMX1B, NBL1, ARRB2, SLIT1, LRRC7, NPHS1, USP33, CD2AP, IQGAP1, NPHS2, WTIP, ROBO3, FYN, SLIT3
